Organism: Homo sapiens
Source: Harmonizome dataset TargetScan Predicted Conserved microRNA Targets
Set type: microRNA
Association: target gene-microRNA associations predicted using conserved miRNA seed sequences
Measurement: association by computational motif search

Genes (1063):
DDI2, ERCC6, DNA2, FIGNL2, COIL, GNPTAB, LRIG3, LRIG2, MAP4K3, TRIM71, HAND1, TGFBR1, ACVR1C, THAP9, KHNYN, ZNF583, ZNF322, SLC35D2, POLR2D, MRS2, ARHGEF38, LIN28B, GDF6, CNTRL, C9orf40,
CPEB1, SRD5A3, APBB3, DORIP1, DVL3, C8orf58, ADAMTS8, PXT1, KCNJ11, HMGA2, MED8, BRF2, ZNF341, ZNF347, RPUSD3, THRSP, CASP3, RAMAC, ADRB2, YOD1, MED28, FRAS1, DDX19A, DDX19B, HIF1AN,
GJC1, SERF2, DPH3, CD200R1, IGSF1, MSR1, COL1A2, MAPK6, KCTD21, AHCTF1, BRWD1, UHRF2, CCNF, SNX6, TMEM234, CEMIP2, TRMT13, SEMA4F, ZNF197, PLA2G3, RNF170, USP12, RRM2, CPA4, SYNC,
NAP1L1, MAP3K1, BEGAIN, ZFYVE26, SMIM3, ATPAF1, CCL7, QARS, SLC5A9, TGFBR3, PLEKHG6, LSM11, ACSL6, CDC34, AMT, NEK3, ACTR10, CCNJ, GEMIN7, TTC31, GALNT1, ZNF879, UTRN, STX3, LIPT2,
XKR8, PALD1, ZNF202, CCR7, CEP135, SFT2D3, COL3A1, DPP3, TBKBP1, SCN11A, NGF, USP38, IGF2BP2, TNFSF9, FBXL12, KLHDC8B, IGF2BP3, OLFM4, CYB561D1, SMUG1, NPHP3, PLEKHG7, COL4A6, KLHL31, FIGN,
SLC60A1, PLEKHA8, CDV3, CLDN12, GCNT4, ARHGAP28, CLP1, FZD4, UFM1, PEX11B, POLL, CCDC71L, CLCN5, TTLL4, PRMT2IP, PRTG, FGD6, ARID3B, ABCC5, E2F5, SLC25A18, SUB1, FAS, FRMD4B, TAF9B,
SEMA4C, DLGAP4, IL13, SLC52A3, SCD, PLXNC1, EDN1, PAG1, ZNF473, PLXND1, B3GNT1, SLC20A1, NDST2, CTHRC1, WIPI2, SMARCAD1, TRANK1, SLC12A9, ZNF689, PRPF38B, PDPR, ABCB9, RASGRP1, KLHL6, GNG5,
ZC3H3, SLC66A1, SLC25A27, ST8SIA1, IRS2, SLC30A6, RSPO2, ADAMTS15, PIGA, MGAT4A, CLDN16, LINGO1, SYNCRIP, GATM, WARS2, GALE, PPT2, CRCT1, PUDP, ESPL1, HDX, TXLNG, NHLRC3, GPCPD1, XK,
DMD, FBXO32, CPM, RUFY2, TP53, IQCB1, LPGAT1, SIRAL2, ZNF354A, BACE2, LIPH, PPP1R15B, RNF20, TMPRSS2, COL14A1, DAGLA, ELP1, RIOK3, GALC, OSMR, PRDM2, ATP2A2, ATP8B4, SMC1A, ZNF280B,
RDX, ZSWIM5, GAS7, PDE12, RANBP2, FASLG, IMPG2, BZW1, NTN1, AURKB, LIN28A, IGDCC3, IGDCC4, INTS2, ICOS, HMGA1, PTAFR, DHX57, STK40, DTX2, PGRMC1, RBMS1, INTS6L, ATOSB, ZNF566,
ANKRD49, STEAP3, DNAJA2, BACH1, EIF4G2, PARM1, NNT, NME6, NRAS, NKAPD1, ZNF200, PARP8, LORICRIN, ADRB3, KCTD17, ISLR, HTR1E, HOXD1, HIF3A, RUFY3, FGF11, SLC10A7, RNF5, RFX6, CDKN1A,
GFOD1, C3orf52, KMT2D, OPA3, SYT7, GRID2IP, CDH22, NOL4L, GXYLT1, MXD1, LAMP2, BIN3, SLC25A24, PARD6B, TRIM41, TTLL6, KATNAL1, TRABD, CHUK, CEP120, RGS6, NUP98, SOWAHA, EIF2S2, MYO1F,
TMEM143, GAN, USP24, SWT1, WDR37, GYG2, ADRB1, LTN1, POTEM, AFF2, SLC22A23, VCF1, GLRX, USP32, CD86, PLEKHH1, NKD1, RBM38, MDM4, ARHGEF15, ZBTB5, DPF2, MICAL3, GPR132, MASP1,
SEMA4G, BZW2, EEA1, STARD13, FNDC3A, EDEM3, DMP1, RIMOC1, RAB11FIP4, SLAMF6, GIPC1, TMEM65, RGS16, CYP19A1, MYCN, PBX3, PBX1, FAXC, NXT2, DNAJC1, LCORL, PLEKHO1, RTCA, ACTA1, TGDS,
MARS2, FAM135A, ABHD17C, GDPD1, ARL4D, SFMBT1, CANT1, AVEN, SMAP2, XRN1, PM20D2, STIMATE, OPRM1, TARBP2, AMER3, ZNF641, SNX16, ATG4B, LGR4, LBR, CCL3, E2F6, PLPP6, GTF2I, BTBD3,
ERGIC1, PDP2, KATNBL1, EFHD2, ZNF784, PIK3IP1, CCNY, ZPLD1, ENTREP2, SLC2A12, SLC5A6, ANKRD28, ANKRA2, B3GAT3, SPRYD4, SEC14L1, FOXP2, RBFOX2, ANKRD46, GPR156, USP6, KCTD16, RBFOX1, FNIP1, SNAI3,
CTPS1, S100A8, PLD5, DDN, SLC6A1, ELF4, HABP4, SCYL3, COL24A1, CYP46A1, GALNT15, KLHL23, RDH10, PRSS22, SSH1, HIC2, PHOSPHO2-KLHL23, DCUN1D3, NME4, NDST3, TRHDE, ACER3, YIPF1, SLC38A9, EPHA4,
CHD4, GRPEL2, B3GNT7, SENP5, OSBPL3, ATXN7L2, GAREM1, THOC2, DUSP1, RAG1, RAB3GAP2, AEN, CHSY3, PKIA, CPD, GALNT2, RCN1, PRKAA2, WASL, TAB2, CGNL1, BEND4, SYT1, ERO1A, SLC31A2,
NIPAL4, LY75, GOLT1B, HBEGF, COL15A1, SENP2, TSC22D2, SBNO1, UTP15, CRBN, AKAP6, EEF2K, CACNG4, MFSD8, PPP2R2A, KCNQ4, BTBD9, MEIS2, SLC4A4, GHR, ARL6IP6, LIMD2, GREB1, GPR137, ADIPOR2,
NID2, PMAIP1, UHRF1, MAP4K4, NEFM, SESTD1, ARK2C, PPARGC1B, SLC16A14, COL4A2, NTRK3, PLCXD3, NYNRIN, IGF1R, DUSP4, TMPPE, KLF9, IL6R, SNX1, COL1A1, HOXA9, TSPYL5, SLC6A15, CMTM6, DCAF15,
GPR26, CCDC141, NIPA1, AASS, SLF2, SEMA3F, GK5, STARD3NL, AGO4, RALB, FNDC3B, RNF7, GABRA6, SOX13, ADAMTS5, MLLT10, FARP1, UBXN4, THBS1, SYT2, ALKBH1, ACVR2A, ZFYVE16, IGF2BP1, ZNF710,
SOX6, CHRD, CAPN3, CPEB2, PHACTR2, NPEPL1, KIFC2, BCL2L1, CDC25A, EGLN2, STRBP, TSPEAR, SNAP23, TIMM17B, E2F2, IL6, ABCC10, POGZ, UBE2G2, CBX2, POLR3D, GPAT4, SLC16A9, BCAP29, CPED1,
TRMT1L, DLST, EPHA3, TET2, RNF44, AKT2, RALGPS1, PAK1, MEX3A, EOGT, HELZ, IL10, ABL2, SEC31B, TSC1, ZNF644, EZH1, PBX2, COL4A1, SLC25A4, USP44, ACER2, RTL9, CDCA8, CERCAM,
SLC30A4, ARHGEF7, PTPRO, STXBP5, DENND11, OLR1, AGO1, STARD9, GRIK2, SP8, ARRDC4, GNAT1, CEP20, KREMEN1, CALN1, SLC16A10, PTPRU, MBD2, POU2F2, TLNRD1, HDLBP, COL5A2, TRPM6, CLASP2, MED6,
DCUN1D2, COL4A5, RTKN, POGLUT1, CNOT2, USP47, ELOVL4, LMX1A, RICTOR, RNF38, DNAAF9, CAP1, VPS26B, AKAP19, IKBKE, AFDN, CEP85L, SUCLG2, MTUS1, LIMK2, ANGPTL2, SH2B3, NLK, PLD3, NRARP,
RAB22A, GRK3, AGO3, SDK1, CDK14, ZCCHC3, GOLGA7, ARL5A, PRR18, YPEL2, MOB4, CTSC, HSPE1-MOB4, SWSAP1, VASH2, TPP1, DYRK1A, ENTPD7, PALM3, TMEM121B, LOXL4, DYRK2, GNAL, CPSF4, PLAGL2,
NEXMIF, MGA, MEIS3, SMARCC1, SEC14L5, ZNF697, ETNK2, LCOR, HAS2, CD200, CCNJL, SLC46A3, IDH2, SKIDA1, USP21, NAA30, BTG2, BRD3, SULF2, STAB2, RORC, UGGT1, MATCAP1, TMEM135, BRWD3,
CACFD1, IKZF2, ADAMTS1, CCND2, CRTAP, VSNL1, ITGB3, SLC31A1, P2RX1, CBX5, ULK2, BTF3L4, LMLN, SPINDOC, MEF2C, CRB2, DLC1, AP1S1, COL9A3, MMP11, TUSC2, PCGF3, DSG3, INO80D, STK24,
VAV3, RAB40C, APBA1, SNN, FAM234B, PAPPA, TMC7, CACNA1I, ACVR1B, TBX5, SRGAP3, RB1, MAPK11, SLC37A4, PPARGC1A, TMEM26, ARID3A, LRFN4, PANX2, SLC9A9, FZD3, SBK1, MYRIP, BLOC1S5, SPEG,
PNKD, YTHDF3, VGLL3, TIA1, CPEB3, CALM1, CERS2, SULF1, NSD1, COL11A1, LRATD2, SLCO5A1, CTIF, NOVA1, SEC24C, TASOR, TXLNA, TMEM41A, GDAP2, PTAR1, AMMECR1L, INPP5A, LOXL3, DZIP1, STRN,
MDFI, GOPC, ZNF24, ZNF512B, SYT11, PCDH19, POC1B-GALNT4, CTNS, PSORS1C2, GALNT4, MAP3K2, FGF5, MTDH, CASKIN1, LDB3, SREK1, KCNC1, ZKSCAN5, PDGFB, MYCL, TRIB1, TRIB2, SOCS4, STX17, ITGB8,
DAPK1, DKK3, DNAJB9, SMCR8, RRAGD, TMPO, PACS2, RBMS2, STYX, AMOT, ARMC8, TMOD2, ATP7B, TECPR2, ERCC4, HTR4, BSN, HECTD4, FAM43A, FBXL19, DCAF8, GAB2, SREK1IP1, BCAT1, MARCHF9,
MIB1, LEPROTL1, RIMKLA, IRGQ, OTUB2, HOOK1, ARHGAP20, CEBPD, MFAP3L, MON2, GABPA, SH3RF3, KCNC4, NKIRAS2, SMAD2, CDC14B, PXDN, RNF8, TNFRSF1B, GSG1L, IGF1, INSR, NOS1, ADAMTS14, DENND6A,
CRY2, TSPAN2, CHST3, NCOA3, WNK3, ZNF275, TEAD3, ATG16L1, ATF7, TTL, SIM2, UNC5A, UBFD1, RAB8B, TET3, RRP1B, LRRC10B, CACNA1D, IFNLR1, CCNT2, CEP164, ZNF652, TMED5, KIF1B, PLA2G15,
CHD7, CHD9, RPS6KA3, DUSP16, SYNJ2BP, NEMP1, RAB15, PTP4A2, CCND1, DUSP9, DUSP7, SLC45A4, ARPP19, MIEF1, SECISBP2L, PLXNA4, TNFAIP3, LBH, CDK6, SRGAP1, KLF8, SAMTOR, SLC7A14, FKBP10, PYGO2,
ZNF81, SPTBN4, CDC42SE1, SLC8A2, MOSMO, MLXIP, TAOK1, ZBTB10, WNT1, SNX30, NRK, ZNF362, LIMD1, DOCK3, EPB41, GABBR2, FHIP2B, MTMR12, TRIOBP, CPEB4, ITGA11, YAF2, A1CF, LUC7L3, LRRC8B,
MYCBP, PTPRD, MEGF11, HK2, SLC30A7, BCL7A, ATXN7L3, USP20, CCDC93, NLN, BLOC1S6, PHF8, PRDM1, BAHD1, HOXC11, C1GALT1, NCOA1, HIC1, ETNK1, RASL10B, L2HGDH, PPP1R16B, SPCS3, MAPK9, MBTPS2,
PPTC7, FREM2, TTC39C, CD276, EDA, LRRC20, MTPN, CSRNP3, SPIRE1, TSPAN18, IPO9, CBFA2T3, NCOR1, MTMR3, SPATA2, FOXP1, FRS2, NEDD4L, IGLON5, ZSWIM4, DNAL1, FBXO45, PHC3, ONECUT2, ZBTB39,
APC2, TRIM67, SCRT2, NHLRC2, HCFC2, SLC1A4, ASPNAT, NUMBL, UCHL5, KIAA0930, SCN5A, DICER1, DTX4, HS2ST1, PRR14L, ZNF516, CUX1, RUNX1T1, PURB, SOST, SURF4, ATG9A, VANGL2, TEX261, KPNA4,
CASK, DPYSL3, HIPK2, ACVR2B, ELK4, SCARA3, ATP2B4, SCN4B, MYO5B, B3GAT1, CYTH3, KCMF1, PRRX1, BLTP3A, MNT, PPARA, DIPK2B, BNC2, ADCY9, NAPEPLD, PEG10, ICMT, APPBP2, C1orf21, CACNA1E,
ASPHD2, SLC4A7, CBL, HLF, LDLRAD4, RNMT, POU2F1, SMIM13, MAPK1IP1L, ALPK3, PGM2L1, CNOT6L, ANKRD12, ZMAT3, CALU, CHIC1, KPNA1, SAP30L, TOR1AIP2, H2AZ2, ARFGEF3, PCYT1B, TMTC3, MOB3B, SOCS7,
DLGAP1, FOXN3, TMEM178B, EGR3, GRIN3A, XYLT1, PITPNM3, SAMD12, MGLL, TOB2, KIAA1549, ATXN7L3B, MAP3K3, SGCD, PRKAB2, ATAD2B, VCPIP1, ZNF740, ST3GAL1, UBN2, ANKFY1, GNS, RIMS3, NMNAT2, AKAP5,
OTUD3, DCX, ANKRD52, ZNF282, SCUBE3, ATXN1L, AP4E1, AAK1, KCTD10, ANKRD33B, MEF2D, BBX, MVB12B

Gene set: hsa-let-7b
microRNA let-7b. microRNAs (miRNAs) are short (20-24 nt) non-coding RNAs that are involved in post-transcriptional regulation of gene expression in multicellular organisms by affecting both the stability and translation of mRNAs. miRNAs are transcribed by RNA polymerase II as part of capped and polyadenylated primary transcripts (pri-miRNAs) that can be either protein-coding or non-coding. The primary transcript is cleaved by the Drosha ribonuclease III enzyme to produce an approximately 70-nt stem-loop precursor miRNA (pre-miRNA), which is further cleaved by the cytoplasmic Dicer ribonuclease to generate the mature miRNA and antisense miRNA star (miRNA*) products. The mature miRNA is incorporated into a RNA-induced silencing complex (RISC), which recognizes target mRNAs through imperfect base pairing with the miRNA and most commonly results in translational inhibition or destabilization of the target mRNA. The RefSeq represents the predicted microRNA stem-loop. [provided by RefSeq, Sep 2009] (NCBI Entrez Gene Database, 406884)
Link: http://www.targetscan.org/cgi-bin/targetscan/vert_70/targetscan.cgi?mirg=hsa-let-7b
